Organism: Homo sapiens
Source: miEAA, NPInter mature

microRNAs (31):
hsa-miR-106a-3p hsa-miR-106b-3p hsa-miR-1207-3p hsa-miR-1294 hsa-miR-130a-3p hsa-miR-146b-3p hsa-miR-154-3p hsa-miR-17-3p hsa-miR-1909-3p hsa-miR-20a-3p hsa-miR-20b-3p hsa-miR-216a-3p hsa-miR-23a-3p hsa-miR-23b-3p hsa-miR-4458 hsa-miR-4500 hsa-miR-485-3p hsa-miR-519d-3p hsa-miR-520d-3p hsa-miR-520g-3p hsa-miR-520h hsa-miR-524-3p hsa-miR-526b-3p hsa-miR-548t-5p hsa-miR-552-3p
hsa-miR-567 hsa-miR-657 hsa-miR-670-3p hsa-miR-93-3p hsa-miR-940 hsa-miR-98-5p

microRNA set: LINGO1
